Disease: Majeed syndrome
Species: Rattus norvegicus
Database: Alliance of Genome Resources disease annotations
Description: An autoinflammatory disease characterized by characterized by chronic recurrent multifocal osteomyelitis (CRMO) and congenital dyserythropoietic anemia that has material basis in homozygous mutation in the LPIN2 gene on chromosome 18p11.
Identifier: DOID:0061224
Synonyms: chronic recurrent multifocal osteomyelitis 1, with congenital dyserythropoietic anemia, with or without neutrophilic dermatosis; Chronic recurrent multifocal osteomyelitis, congenital; Chronic Recurrent Multifocal Osteomyelitis, Congenital Dyserythropoietic Anemia, and Neutrophilic Dermatosis; chronic recurrent multifocal osteomyelitis-congenital dyserythropoietic anemia-neutrophilic dermatosis syndrome; Congenital dyserythropoietic anemia and chronic recurrent multifocal osteomyelitis; CRMO1
Parent terms: is a autosomal recessive disease; is a autoinflammatory disease; is a chronic recurrent multifocal osteomyelitis; is a congenital dyserythropoietic anemia
Evidence codes: IEA electronic annotation

Associated genes (1):
- Lpin2 (lipin 2): implicated via orthology, IEA based on LPIN2 (Hsa)
